Organism: Mus musculus
Source: MSigDB 2026.2.Mm, Mammalian Phenotype Ontology

Members (114):
Cx3cr1 Grk1 Lztfl1 Atxn7 Guca1a Ppt1 Rp1l1 Nphp4 Bsg Atp1b2 Rbp3 Slc24a1 Alms1 Asrgl1 Tulp1 Cnga1 Ttll3 Cct2 Vldlr Gnptab Arl2bp Rpe65 Myo7a Fam151b Gpr75
Bbs10 Mfrp Ptpn6 Crocc Gnat2 Lpcat1 Rtbdn Pex1 C1qtnf5 Abca4 Crx Prcd Pfdn5 Cacna1f Cerkl Rpgrip1 Stra6 Crb1 Spata7 Cngb1 Nmnat1 Pde6a Tmem135 Irs2 Ccdc66
Fam161a Ccr2 Msi1 Mertk Cep250 Nrl Mtnr1a Chm Cngb3 Dram2 Gucy2e Rd3 Rho Ppargc1a Ubb Slc6a6 Dnajc5 Tmem138 Ercc8 Lrat Slc4a7 Tubgcp4 Mitf Ahi1 Ctsd
Epg5 Hsp90aa1 Prom1 Ccl2 Lrp5 Gja10 Cnga3 Clcn2 Rab28 Agtpbp1 Mef2d Pde6b Gngt1 Ush2a Prph2 Nphp1 Mfsd8 Rorb Atp8a2 Sdccag8 Yap1 Pde6c Rpgr Cep290 Cd46
Elovl4 Rom1 Cyp4v3 Aipl1 Reep6 Impg2 Iqcb1 Tub Arsg Ctnna1 Pcare Gt(ROSA)26Sor Map3k1 Rp1

Set: MP_RETINA_PHOTORECEPTOR_DEGENERATION
a retrogressive impairment of function or destruction of a cell specialized to detect and transduce light, including rods and cones of the retina
Exact source: MP:0008450
